Organism: Homo sapiens
Source: Harmonizome dataset TargetScan Predicted Conserved microRNA Targets
Set type: microRNA
Association: target gene-microRNA associations predicted using conserved miRNA seed sequences
Measurement: association by computational motif search

Genes (272):
PDGFA, LRRC8D, PRM1, GIT2, AGBL4, CFAP141, PHF3, NTRK3, SEPSECS, ZFAND3, ATRN, TMEM132E-DT, HOXC5, LMAN1, TNS2, ZSWIM1, ERF, ZNF687, REEP6, ACTR3, TPM3, IRX4, SKA2, IPO7, REST,
PPP2CB, RPGRIP1L, CYRIA, TRPC4, LINC02872, EVI2A, KHDRBS2, RNF169, ATRX, ZNF652, TAF15, MAPK9, ARHGEF7, TPM1, GDI2, ATP2B2, MFSD6, PIM1, TMPPE, FAM133B, DESI1, GPR26, SMYD5, NPNT, ING4,
MFN2, ARPC5L, VRK3, QKI, ZBTB20, VTI1A, KDM5C, BICRAL, TMEM248, MAPK10, CD8B, KAT6B, TMEM229B, MCF2, NBR1, HMX2, PLD2, INCENP, SYT1, ARHGAP5, RIMOC1, CDH1, EEF1AKMT3, MAFB, NEO1,
CSNK1A1, ARVCF, RABL6, TSEN54, MYH10, SOX8, HDLBP, TFAP2C, C11orf68, PTP4A1, POLR3D, TLCD5, MYRIP, HPGDS, POU4F1, TMEM33, DIAPH1, GALNT18, ECSCR, GREM1, NYAP1, VCP, SLIT1, C3orf80, CALML4,
SPTBN2, ZFP91, FGF14, TSPAN3, SENP2, LAPTM5, ACAP3, PDRG1, APC, SRGAP3, CSF1, ZFC3H1, CENPB, MINK1, CELF6, PPM1E, CLASP1, SRPRB, C1orf21, LPCAT3, SNX18, LRRC15, GPAT4, LPGAT1, RAB34,
RAPGEF5, TEX261, ACOX1, GMEB2, PRPF40B, MYO18A, UBALD1, CAMK1G, CEP170B, NUAK1, RETREG2, EFCC1, LRP1, NICN1, NTNG1, PPIH, STK10, FMR1, KCNK3, SHISA6, KCNJ14, HNRNPU, TRAF4, CD81, LYRM2,
TLE3, PARP14, CAPRIN1, TNFAIP8L2-SCNM1, SCNM1, CTF1, COTL1, STAT2, KRTAP10-4, MAPK1, SEC24C, SLC2A1, KAT7, PDE1B, HMG20A, PARP8, HIPK1, TP53INP2, C6orf89, TXLNG, XPNPEP2, ESRRA, AMMECR1L, ZNF704, PAX8,
TLN2, SLC24A4, KLC2, PAPLN, ACVRL1, HNRNPD, SINHCAF, BCL2, GDNF, FEZF1, RASGEF1A, EHD3, DGKZ, FRMPD4, PICK1, TMBIM6, TENT4B, KCNH1, PPP1R16B, DISP3, TMEM151B, E2F2, ZNF862, PHC2, ARPIN-AP3S2,
PDS5A, AP3S2, CCNP, HPSE2, MATR3, TET2, IMPDH1, CACNB1, SIDT2, KCNIP2, GFRA1, ZNF831, GNAI2, AKAP13, SYNC, DAGLA, SPPL3, DEDD2, KIF1C, SNX30, MLXIP, NECTIN4, TRAM2, CYFIP2, EEIG1,
SATB2, RALGPS1, MXD1, RTN2, SLC25A44, DUSP15, VAPA, MED22, PCDH7, POU3F1, PITPNM3, KIF1B, DPYSL5, PDXK, RAB3D, PPM1A, TBL1XR1, USP47, TSPAN9, CCBE1, TTBK1, FCHSD1, NFAT5, TNRC6C, UBE2W,
VPS53, SGCD, KCNN3, STX7, NFATC3, ZBTB41, ADGRL1, RORA, ANTXR2, CTIF, NUFIP2, NDOR1, AAK1, XIAP, MYLK3, HTR2C, RNF44, TRAF3, ZBTB40, CAMKK2, KREMEN1, KMT2D

Set: hsa-miR-4690-5p
Link: http://www.targetscan.org/cgi-bin/targetscan/vert_70/targetscan.cgi?mirg=hsa-miR-4690-5p
